Set: GOBP_PROTEIN_K63_LINKED_UBIQUITINATION
Species: Mus musculus
Database: MSigDB 2026.2.Mm, GO biological process
Description: protein K63-linked ubiquitination
Exact source: GO:0070534

Members (96):
- Aktip (AKT interacting protein)
- Arih2 (ariadne RBR E3 ubiquitin protein ligase 2)
- Arrdc4 (arrestin domain containing 4)
- Ate1 (arginyltransferase 1)
- Atm (ataxia telangiectasia mutated)
- Bfar (bifunctional apoptosis regulator)
- Birc2 (baculoviral IAP repeat-containing 2)
- Btrc (beta-transducin repeat containing protein)
- Cbl (Cbl proto-oncogene)
- Cblb (Cbl proto-oncogene b)
- Cdkn2a (cyclin dependent kinase inhibitor 2A)
- Cep63 (centrosomal protein 63)
- Chek2 (checkpoint kinase 2)
- Cul3 (cullin 3)
- Ddx3x (DEAD box helicase 3, X-linked)
- Dusp22 (dual specificity phosphatase 22)
- Fbxw7 (F-box and WD-40 domain protein 7)
- Gps2 (G protein pathway suppressor 2)
- H2ax (H2A.X variant histone)
- Hectd1 (HECT domain E3 ubiquitin protein ligase 1)
- Hltf (helicase-like transcription factor)
- Itch (itchy, E3 ubiquitin protein ligase)
- Kcmf1 (potassium channel modulatory factor 1)
- Kctd10 (potassium channel tetramerisation domain containing 10)
- Magel2 (MAGE family member L2)
- Marchf5 (membrane associated ring-CH-type finger 5)
- Mul1 (mitochondrial ubiquitin ligase activator of NFKB 1)
- Nagk (N-acetylglucosamine kinase)
- Nedd4 (neural precursor cell expressed, developmentally down-regulated 4)
- Nod2 (nucleotide-binding oligomerization domain containing 2)
- Parp10 (poly (ADP-ribose) polymerase family, member 10)
- Peli1 (pellino 1)
- Peli2 (pellino 2)
- Peli3 (pellino 3)
- Plaa (phospholipase A2, activating protein)
- Pnkp (polynucleotide kinase 3'- phosphatase)
- Prkn (parkin RBR E3 ubiquitin protein ligase)
- Prpf19 (pre-mRNA processing factor 19)
- Ptpn22 (protein tyrosine phosphatase, non-receptor type 22 (lymphoid))
- Rbx1 (ring-box 1)
- Ripk2 (receptor (TNFRSF)-interacting serine-threonine kinase 2)
- Rnf115 (ring finger protein 115)
- Rnf126 (ring finger protein 126)
- Rnf135 (ring finger protein 135)
- Rnf152 (ring finger protein 152)
- Rnf167 (ring finger protein 167)
- Rnf168 (ring finger protein 168)
- Rnf186 (ring finger protein 186)
- Rnf213 (ring finger protein 213)
- Rnf39 (ring finger protein 39)
- Rnf4 (ring finger protein 4)
- Rnf5 (ring finger protein 5)
- Rnf8 (ring finger protein 8)
- Sash1 (SAM and SH3 domain containing 1)
- Sesn2 (sestrin 2)
- Skp2 (S-phase kinase-associated protein 2)
- Smurf1 (SMAD specific E3 ubiquitin protein ligase 1)
- Sqstm1 (sequestosome 1)
- Stub1 (STIP1 homology and U-Box containing protein 1)
- Tab2 (TGF-beta activated kinase 1/MAP3K7 binding protein 2)
- Tarbp2 (TARBP2, RISC loading complex RNA binding subunit)
- Traf2 (TNF receptor-associated factor 2)
- Traf3ip2 (TRAF3 interacting protein 2)
- Traf6 (TNF receptor-associated factor 6)
- Trim12c (tripartite motif-containing 12C)
- Trim21 (tripartite motif-containing 21)
- Trim27 (tripartite motif-containing 27)
- Trim3 (tripartite motif-containing 3)
- Trim30a (tripartite motif-containing 30A)
- Trim30c (tripartite motif-containing 30C)
- Trim30d (tripartite motif-containing 30D)
- Trim31 (tripartite motif-containing 31)
- Trim32 (tripartite motif-containing 32)
- Trim5 (tripartite motif-containing 5)
- Trim55 (tripartite motif-containing 55)
- Trim56 (tripartite motif-containing 56)
- Trim60 (tripartite motif-containing 60)
- Trim65 (tripartite motif-containing 65)
- Trim69 (tripartite motif-containing 69)
- Trim8 (tripartite motif-containing 8)
- Ube2b (ubiquitin-conjugating enzyme E2B)
- Ube2e2 (ubiquitin-conjugating enzyme E2E 2)
- Ube2e3 (ubiquitin-conjugating enzyme E2E 3)
- Ube2g1 (ubiquitin-conjugating enzyme E2G 1)
- Ube2n (ubiquitin-conjugating enzyme E2N)
- Ube2o (ubiquitin-conjugating enzyme E2O)
- Ube2s (ubiquitin-conjugating enzyme E2S)
- Ube2t (ubiquitin-conjugating enzyme E2T)
- Ube2v1 (ubiquitin-conjugating enzyme E2 variant 1)
- Ube2v2 (ubiquitin-conjugating enzyme E2 variant 2)
- Ubr2 (ubiquitin protein ligase E3 component n-recognin 2)
- Wwp2 (WW domain containing E3 ubiquitin protein ligase 2)
- Xiap (X-linked inhibitor of apoptosis)
- Zdhhc5 (zinc finger, DHHC domain containing 5)
- Zfp598 (zinc finger protein 598)
- Zfp91 (zinc finger protein 91)
